Organism: Arabidopsis thaliana
Source: Gene Ontology annotations
Aspect: biological process
Evidence codes: IBA biological aspect of ancestor; IDA direct assay; IEA electronic annotation; IMP mutant phenotype

Genes annotated directly (5):
- DOX1 (Peroxidase superfamily protein): involved in, IBA; IEA
- ACX2 (acyl-CoA oxidase 2): acts upstream of or within, IDA PMID:10571860
- ACX1 (acyl-CoA oxidase 1): acts upstream of or within, IMP PMID:10571860 | involved in, IBA
- ALPHA DOX2 (alpha dioxygenase): acts upstream of or within, IDA PMID:19759339 | involved in, IBA; IEA
- ACX5 (acyl-CoA oxidase 5): involved in, IBA

Genes annotated directly: involved in, IEA (13):
ACOS5 AT4G11030 AT4G19010 BAT1 LACS1 LACS2 LACS3 LACS4 LACS6 LACS7 LACS8 LACS9 WSD1

Further genes annotated to more specific terms (56):
- AT2G38010 (Neutral/alkaline non-lysosomal ceramidase)
- PKT3 (peroxisomal 3-ketoacyl-CoA thiolase 3)
- LOX1 (lipoxygenase 1)
- AT1G61850 (phospholipase A I-like protein)
- MES1 (methyl esterase 1)
- CYP94B3 (cytochrome P450, family 94, subfamily B, polypeptide 3)
- AOC2 (allene oxide cyclase 2)
- LOX3 (lipoxygenase 3)
- MES17 (methyl esterase 17)
- JMT (jasmonic acid carboxyl methyltransferase)
- LOX6 (PLAT/LH2 domain-containing lipoxygenase family protein)
- MES16 (methyl esterase 16)
- MES18 (methyl esterase 18)
- MES15 (methyl esterase 15)
- LOX4 (PLAT/LH2 domain-containing lipoxygenase family protein)
- CYP94B1 (cytochrome P450, family 94, subfamily B, polypeptide 1)
- AT5G58980 (Neutral/alkaline non-lysosomal ceramidase)
- MES11 (methyl esterase 11)
- RD20 (Caleosin-related family protein)
- AT2G31690 (alpha/beta-Hydrolases superfamily protein)
- AOC3 (allene oxide cyclase 3)
- MES13 (methyl esterase 13)
- DAD1 (alpha/beta-Hydrolases superfamily protein)
- AT5G63380 (AMP-dependent synthetase and ligase family protein)
- AT5G44585 (uncharacterized protein)
- AIM1 (Enoyl-CoA hydratase/isomerase family)
- AT4G05160 (AMP-dependent synthetase and ligase family protein)
- AOC1 (allene oxide cyclase 1)
- AT1G70480 (OBP32pep, putative (DUF220))
- MES4 (methyl esterase 4)
- MES10 (methylesterase)
- LOH2 (LAG1 homologue 2)
- AOC4 (allene oxide cyclase 4)
- MES5 (methyl esterase 5)
- DGL (alpha/beta-Hydrolases superfamily protein)
- OPR2 (12-oxophytodienoate reductase 2)
- MES9 (methyl esterase 9)
- OPCL1 (OPC-8:0 CoA ligase1)
- MES14 (methyl esterase 14)
- AT1G07380 (Neutral/alkaline non-lysosomal ceramidase)
- MES6 (methyl esterase 6)
- MES7 (methyl esterase 7)
- JAR1 (Auxin-responsive GH3 family protein)
- OPR3 (oxophytodienoate-reductase 3)
- AOS (allene oxide synthase)
- AT4G08850 (Leucine-rich repeat receptor-like protein kinase family protein)
- MES12 (methyl esterase 12)
- ILL6 (IAA-amino acid hydrolase ILR1-like 6)
- MES19 (methyl esterase 19)
- LOX2 (lipoxygenase 2)
- AT5G02890 (HXXXD-type acyl-transferase family protein)
- SSI2 (Plant stearoyl-acyl-carrier-protein desaturase family protein)
- ST2A (sulfotransferase 2A)
- MES3 (methyl esterase 3)
- MES8 (methyl esterase 8)
- ACL (acetone-cyanohydrin lyase)

GO term: long-chain fatty acid metabolic process
The chemical reactions and pathways involving a long-chain fatty acid. A long-chain fatty acid has an aliphatic tail containing 13 to 22 carbons.
Identifier: GO:0001676
Synonyms: long-chain fatty acid metabolism
Parent terms: is a fatty acid metabolic process
Child terms with annotated genes: jasmonic acid metabolic process (51); arachidonate metabolic process (1); long-chain fatty acid biosynthetic process (34)
